CHELATORS
Homo sapiens, DGIdb

Targets (5):
- ADA (adenosine deaminase): NCI
- EPO (erythropoietin): NCI
- GADD45A (growth arrest and DNA damage inducible alpha): NCI
- HMGB1 (high mobility group box 1): NCI
- HSPA4 (heat shock protein family A (Hsp70) member 4): NCI
